subcutaneous
Homo sapiens, Harmonizome dataset GeneRIF Biological Term Annotations

Set type: biological term
Association: gene-biological term associations from literature-supported statements describing functions of genes
Measurement: association by literature curation

Genes (135):
AGT NAV3 AKR1B1 CPE CCN5 TNFRSF12A RARA C1QTNF12 ALOX12 CD163 IRS1 RETN LPIN1 DIO2 ALOX15 PPARG ACP5 ACE NCAM1 SERPINE1 SFRP5 TACR1 AQP7 APOA1 CCR7
MLXIPL HSD17B1 EGFR EPO FAAH ITGAD FGF21 IL6 LPL DAGLA NR3C1 HAMP KRT7 GH1 PTGDS SAA1 STS CALCA AQP9 SSTR1 KRT20 PANX1 PLK1 P2RY12 INSIG2
CCL5 C4A AKR1C3 NOS3 CAV1 EPHA1 LEP BDKRB2 C3 INS CNR1 CCL2 AR PTGIS HSD11B2 CYP17A1 ERCC8 CXCL8 TP53 FLT4 NT5C2 SLC2A4 ADIPOQ LIPE ASIP
CAVIN1 RARRES2 C1QTNF3 IL1B SLC16A2 FABP4 CARD9 AHSG IL6R IL11 ZFX FOXC2 ALK LRP1 TNFSF12 GIPR MDM2 TXNRD2 ERCC6 ITIH5 TNF ENPP2 IGF1 RBP4 AKR1C2
CDKN2B FOXA3 MC4R UCP1 FLI1 RALBP1 H6PD PLAUR THBS1 BMP2 CRP CD40 SPARC IL1A NEGR1 CYBA MGLL SERPINA12 ADIPOR1 HBA1 DGAT1 EWSR1 CCL20 IL6ST PLAU
THRA APOB NAMPT ADORA1 CYP19A1 KCNJ11 HSD11B1 TCF7L2 PRKAA1 FTO
